Colon_Iizaka02_83genes
Homo sapiens, GeneSigDB

TABLE 1a-2 List of Up-Regulated Genes by Sulindac in SW480 and SW948  but Not in SNU-C4 * Unknown genes contain genes such as ESTs and hypothetical proteins  whose function is unclear.

Tissue: Colon
Study organism: Human
Platform: Custom cDNA Array
Source paper: PMID 11906190, Table1a-21

Genes (72):
MIIP, LMO4, PTP4A1, JUNB, LARP4, AIFM2, LFNG, SAT1, SLC9A1, PLIN2, ZFY, DPH3, CEBPG, SNX21, SLC7A1, MT1E, DUSP5, ASCL1, SFN, MT2A, KIF14, KLF6, ZNF266, CSNK2A2, TBC1D10B,
KPNA6, ELOVL4, MT1H, PLD2, UBXN1, ZNF205, DCXR, ITGA2, PCDH1, IFRD1, GPS2, GPRC5A, OTUD1, FBXO42, NPAS2, ARGLU1, MTA1, SLC30A1, DKK1, SSR1, BMP8A, SLC1A4, DAPK3, TMEM150A, TRIM2,
GIT1, DUSP3, SLC20A1, PLEKHF1, C1orf52, SNX25, ABI2, XPOT, H2AC19, HAP1, ARG2, TAF12, NXF1, ETS1, SDS, SLC35G6, ELAPOR2, PPP1R15A, CHUK, TMEM39A, ITGA3, MT1X
